Gene set: Layer 6 Glutamatergic Neuron, Intratelencephalon-Projecting 1 CL0000679
Species: Homo sapiens
Database: Enrichr library Azimuth Cell Types 2021
Set type: marker genes of a cell type
Resource: https://azimuth.hubmapconsortium.org/

Genes (10):
ANKRD30B CCN4 CDH13 FRMD6 LINC00343 MEIS2 RASGRF2 SEC24D TENM3 TTC6
